GOBP_DENDRITIC_CELL_MIGRATION
Mus musculus, MSigDB 2026.2.Mm, GO biological process

dendritic cell migration

Exact source: GO:0036336

Members (31):
Ccl21b, Gpr183, Ano6, Trpm4, Ext1, Tnfsf18, Ccl19, Il12a, Arhgef5, Calr, Icam2, Cd209c, Gas6, Spi1, Ccr6, Slamf1, Ccr7, Retnlg, Cd209e, Slamf8, Dock8, Ccl21a, Cdc42, Alox5, Trpm2,
Eps8, Cd209a, Asb2, Slamf9, Nlrp12, C1qbp
